microRNA set: exploration behavior (GO:0035640)
Species: Mus musculus
Database: miEAA, GO Annotations indirect mature

microRNAs (50):
mmu-let-7b-5p, mmu-miR-105, mmu-miR-1192, mmu-miR-124-3p, mmu-miR-129-1-3p, mmu-miR-129-2-3p, mmu-miR-129-5p, mmu-miR-136-5p, mmu-miR-149-5p, mmu-miR-150-5p, mmu-miR-15a-5p, mmu-miR-17-5p, mmu-miR-181a-5p, mmu-miR-1912-3p, mmu-miR-19b-3p, mmu-miR-200c-3p, mmu-miR-205-5p, mmu-miR-218-5p, mmu-miR-223-3p, mmu-miR-24-3p, mmu-miR-26a-5p, mmu-miR-291a-3p, mmu-miR-294-3p, mmu-miR-295-3p, mmu-miR-297a-5p,
mmu-miR-301b-3p, mmu-miR-302a-3p, mmu-miR-302b-3p, mmu-miR-302d-3p, mmu-miR-3064-5p, mmu-miR-3065-5p, mmu-miR-3085-3p, mmu-miR-30e-5p, mmu-miR-3110-5p, mmu-miR-324-3p, mmu-miR-340-5p, mmu-miR-34b-5p, mmu-miR-362-5p, mmu-miR-451a, mmu-miR-495-3p, mmu-miR-5104, mmu-miR-5125, mmu-miR-5127, mmu-miR-541-5p, mmu-miR-590-3p, mmu-miR-669b-5p, mmu-miR-669n, mmu-miR-758-3p, mmu-miR-7b-5p, mmu-miR-9-5p
